regulation of ERAD pathway
Arabidopsis thaliana, Gene Ontology annotations

Any process that modulates the frequency, rate or extent of ERAD pathway.

Identifier: GO:1904292
Synonyms: regulation of endoplasmic reticulum-associated degradation
Parent terms: is a regulation of proteasomal protein catabolic process; is a regulation of response to endoplasmic reticulum stress
Regulates: regulates ERAD pathway
Child terms with annotated genes: negative regulation of ERAD pathway (3); positive regulation of ERAD pathway (3)
Aspect: biological process
Evidence codes: IGI genetic interaction

Genes annotated directly (2):
- AT4G17420 (Tryptophan RNA-binding attenuator protein-like protein): acts upstream of or within, IGI with AT5G47420 PMID:31375683
- AT5G47420 (Tryptophan RNA-binding attenuator protein-like protein): acts upstream of or within, IGI with AT4G17420 PMID:31375683

Further genes annotated to more specific terms (6):
- UBP6 (ubiquitin-specific protease 6)
- AT3G54130 (Josephin family protein)
- UBP7 (ubiquitin carboxyl-terminal hydrolase)
- AT1G60995 (S3 self-incompatibility locus-linked pollen protein)
- AT5G65000 (Nucleotide-sugar transporter family protein)
- AT5G01960 (RING/U-box superfamily protein)
